Organism: Mus musculus
Source: Enrichr library MGI Mammalian Phenotype 2017
Set type: genes associated with a phenotype

Genes (9):
Abca7, Agpat1, Akap10, Ank2, Hcn1, Ighmbp2, Psph, Smo, Tbx3

Gene set: MP:0003928 increased heart rate variability
